Set: Glycosaminoglycan degradation
Species: Danio rerio
Database: FishEnrichr library KEGG 2019
Set type: genes taking part in a curated pathway

Genes (21):
- arsb (arylsulfatase B)
- galns (galactosamine (N-acetyl)-6-sulfatase)
- glb1 (galactosidase, beta 1)
- gnsa (glucosamine (N-acetyl)-6-sulfatase a)
- gnsb (glucosamine (N-acetyl)-6-sulfatase (Sanfilippo disease IIID), b)
- gusb (glucuronidase, beta)
- hexa (hexosaminidase subunit alpha)
- hexb (hexosaminidase subunit beta)
- hgsnat (heparan-alpha-glucosaminide N-acetyltransferase)
- hpse (heparanase)
- hpse2 (heparanase 2)
- hyal1 (hyaluronidase 1)
- hyal2a (hyaluronidase 2a)
- hyal2b (hyaluronidase 2b)
- hyal3 (hyaluronidase 3)
- hyal6 (hyaluronoglucosaminidase 6)
- ids (iduronate 2-sulfatase)
- idua (alpha-L-iduronidase)
- naglu (N-acetylglucosaminidase, alpha)
- sgsh (N-sulfoglucosamine sulfohydrolase (sulfamidase))
- si:dkey-192p21.6 (si:dkey-192p21.6)
